Compound: BITHIONOL
Species: Homo sapiens
Database: DGIdb

Targets (24):
- VDR (vitamin D receptor): DTC
- HTT (huntingtin): DTC
- PPARA (peroxisome proliferator activated receptor alpha): DTC
- TP53 (tumor protein p53): DTC
- CASP7 (caspase 7): DTC
- ADAMTSL4-AS1 (ADAMTSL4 antisense RNA 1): DTC
- POLB (DNA polymerase beta): DTC
- NAPEPLD (N-acyl phosphatidylethanolamine phospholipase D): inhibitor; GuideToPharmacology
- MAPT (microtubule associated protein tau): DTC
- ESR1 (estrogen receptor 1): DTC
- ALOX15B (arachidonate 15-lipoxygenase type B): DTC
- ESR2 (estrogen receptor 2): DTC
- HPGD (15-hydroxyprostaglandin dehydrogenase): DTC
- AR (androgen receptor): DTC
- RXRA (retinoid X receptor alpha): DTC
- ALDH1A1 (aldehyde dehydrogenase 1 family member A1): DTC
- USP1 (ubiquitin specific peptidase 1): DTC
- HSD17B10 (hydroxysteroid 17-beta dehydrogenase 10): DTC
- ALOX15 (arachidonate 15-lipoxygenase): DTC
- RECQL (RecQ like helicase): DTC
- CYP3A4 (cytochrome P450 family 3 subfamily A member 4): DTC
- BAZ2B (bromodomain adjacent to zinc finger domain 2B): DTC
- PPARD (peroxisome proliferator activated receptor delta): DTC
- RORC (RAR related orphan receptor C): DTC
